Organism: Xenopus laevis
Source: Gene Ontology annotations
Aspect: molecular function
Evidence codes: IEA electronic annotation

Genes annotated directly: enables, IEA (4):
itpkc.S, itpka.L, itpka.S, itpkc.L

GO term: inositol-1,4,5-trisphosphate 3-kinase activity
Catalysis of the reaction: 1D-myo-inositol 1,4,5-trisphosphate + ATP = 1D-myo-inositol 1,3,4,5-tetrakisphosphate + ADP + H+.
Identifier: GO:0008440
Parent terms: is a inositol trisphosphate kinase activity
